smooth muscle contraction
Macaca mulatta, Gene Ontology annotations

A process in which force is generated within smooth muscle tissue, resulting in a change in muscle geometry. Force generation involves a chemo-mechanical energy conversion step that is carried out by the actin/myosin complex activity, which generates force through ATP hydrolysis. Smooth muscle differs from striated muscle in the much higher actin/myosin ratio, the absence of conspicuous sarcomeres and the ability to contract to a much smaller fraction of its resting length.

Identifier: GO:0006939
Synonyms: visceral muscle contraction
Parent terms: is a muscle contraction
Child terms with annotated genes: tonic smooth muscle contraction (4); phasic smooth muscle contraction (10); vascular associated smooth muscle contraction (6); gastro-intestinal system smooth muscle contraction (6); urinary tract smooth muscle contraction (2); small intestine smooth muscle contraction (1)
Aspect: biological process
Evidence codes: IEA electronic annotation

Genes annotated directly: involved in, IEA (7):
HTR1D ROCK2 HTR7 BDKRB2 TPCN2 ROCK1 HTR2B

Further genes annotated to more specific terms (15):
ATP2B4 EDN1 EDN2 EDN3 EDNRA EDNRB KCNMA1 MYL9 MYLK NEUROG1 PTGER3 SCN11A SULF1 SULF2 TIFAB
